GO Molecular Function Annotations 2023
Organism: Homo sapiens
Source: Harmonizome
curated annotations of genes with molecular functions

DDT (D-dopachrome decarboxylase activity; Catalysis of the reaction: D-dopachrome + H(+) = 5,6-dihydroxyindole + CO(2). (Gene Ontology, GO_0033981))
PGF, PIGG, PIGN, PIGO (mannose-ethanolamine phosphotransferase activity; Catalysis of the transfer of ethanolamine phosphate to a mannose residue in the GPI lipid precursor. (Gene Ontology, GO_0051377))
IKBKG, MAP3K7, RNF31 (linear polyubiquitin binding; Interacting selectively and non-covalently with a linear polymer of ubiquitin. Linear ubiquitin polymers are formed by linking the amino-terminal methionine (M1) of one ubiquitin molecule to the carboxy-terminal glycine (G76) of the next. (Gene Ontology, GO_1990450))
RAC1 (Rho GDP-dissociation inhibitor binding; Interacting selectively and non-covalently with a Rho GDP-dissociation inhibitor protein. (Gene Ontology, GO_0051022))
CXCL13 (CXCR5 chemokine receptor binding; Interacting selectively and non-covalently with a CXCR5 chemokine receptor. (Gene Ontology, GO_0031724))
ALOX5AP, GSTM4, LTC4S, MGST2, MGST3 (leukotriene-C4 synthase activity; Catalysis of the reaction: leukotriene C(4) = glutathione + leukotriene A(4). (Gene Ontology, GO_0004464))
FPGT (fucose-1-phosphate guanylyltransferase activity; Catalysis of the reaction: beta-L-fucose 1-phosphate + GTP = diphosphate + GDP-L-fucose. (Gene Ontology, GO_0047341))
ZDHHC9 (Ras palmitoyltransferase activity; Catalysis of the reaction: palmitoyl-CoA + protein-cysteine = S-palmitoyl protein + CoA, specific for Ras proteins. (Gene Ontology, GO_0043849))
ATG3, ATG5 (Atg8 ligase activity; Catalysis of the covalent attachment of the ubiquitin-like protein Atg8 to substrate molecules; phosphatidylethanolamine is a known substrate. (Gene Ontology, GO_0019776))
CYP27B1 (lithocholic acid receptor activity; Combining with lithocholic acid and transmitting the signal to initiate a change in cell activity. (Gene Ontology, GO_0038186))
AGL (amylo-alpha-1,6-glucosidase activity; Catalysis of the hydrolysis of (1->6)-alpha-D-glucosidic branch linkages in glycogen phosphorylase limit dextrin. Limit dextrin is the highly branched core that remains after exhaustive treatment of glycogen with glycogen phosphorylase. It is formed because these enzymes cannot hydrolyze the (1->6) glycosidic linkages present. (Gene Ontology, GO_0004135))
CASD1 (N-acetylneuraminate 7-O(or 9-O)-acetyltransferase activity)
UGP2 (UTP:glucose-1-phosphate uridylyltransferase activity; Catalysis of the reaction: alpha-D-glucose 1-phosphate + UTP = diphosphate + UDP-D-glucose. (Gene Ontology, GO_0003983))
DUS1L, DUS2, DUS3L, DUS4L (dihydrouridine synthase activity)
TNFRSF10B (TRAIL receptor activity)
NEU2, NEU3, NEU4 (exo-alpha-(2->8)-sialidase activity; Catalysis of the hydrolysis of alpha-(2->8)-glycosidic linkages of terminal sialic residues in substrates. (Gene Ontology, GO_0052796))
ALG10, ALG10B (dolichyl pyrophosphate Glc2Man9GlcNAc2 alpha-1,2-glucosyltransferase activity)
DTX3L, HPF1, NMNAT1, NMNAT2 (protein ADP-ribosyltransferase-substrate adaptor activity)
GTF3C5, MAF1, MTOR, RPTOR (5S rDNA binding; Interacting selectively and non-covalently with the 5S rDNA sequence encoding ribosomal 5S rRNA, which is individually transcribed by RNA polymerase III, rather than by RNA polymerase I, in species where it exists. (Gene Ontology, GO_0080084))
CCL23, CCL3, CCL4, CCL5, CCL7 (CCR1 chemokine receptor binding; Interacting selectively and non-covalently with a CCR1 chemokine receptor. (Gene Ontology, GO_0031726))
UPP1, UPP2 (uridine phosphorylase activity; Catalysis of the reaction: uridine + phosphate = uracil + alpha-D-ribose 1-phosphate. (Gene Ontology, GO_0004850))
ADSL (N6-(1,2-dicarboxyethyl)AMP AMP-lyase (fumarate-forming) activity; Catalysis of the reaction: N6-(1,2-dicarboxyethyl)AMP = fumarate + AMP. (Gene Ontology, GO_0004018))
TRIT1 (tRNA dimethylallyltransferase activity; Catalysis of the reaction: dimethylallyl diphosphate + tRNA = diphosphate + tRNA containing 6-dimethylallyladenosine. (Gene Ontology, GO_0052381))
MTR (5-methyltetrahydrofolate-dependent methyltransferase activity; Catalysis of the transfer of a methyl group to an acceptor molecule; dependent on the presence of 5-methyltetrahydrofolate. (Gene Ontology, GO_0042084))
CLEC4M, ITGAL, ITGB2 (ICAM-3 receptor activity; Combining with ICAM-3, intercellular adhesion molecule 3, and transmitting the signal from one side of the membrane to the other to initiate a change in cell activity. ICAM-3, or CD50, are constitutively expressed on monocytes, granulocytes and lymphocytes; on physiological stimulation, they become transiently phosphorylated on serine residues. (Gene Ontology, GO_0030369))
ST3GAL5 (lactosylceramide alpha-2,3-sialyltransferase activity; Catalysis of the reaction: cytolipin-H + CMP-N-acetylneuraminate = alpha-N-acetylneuraminyl-2,3-beta-D-galactosyl-1,4-beta-D-glucosylceramide + CMP. Alpha-N-acetylneuraminyl-2,3-beta-D-galactosyl-1,4-beta-D-glucosylceramide is also known as GM3. (Gene Ontology, GO_0047291))
LIMCH1 (myosin head/neck binding; Interacting selectively and non-covalently with the head/neck region of a myosin heavy chain. (Gene Ontology, GO_0032028))
THG1L (tRNA guanylyltransferase activity; Catalysis of the posttranscriptional addition of a guanyl residue to the 5' end of a tRNA molecule; observed for His tRNAs. (Gene Ontology, GO_0008193))
CHKA, CHKB, ETNK1, ETNK2 (ethanolamine kinase activity; Catalysis of the reaction: ATP + ethanolamine = ADP + 2 H(+) + phosphoethanolamine. (Gene Ontology, GO_0004305))
COQ3 (hexaprenyldihydroxybenzoate methyltransferase activity; Catalysis of the reaction: S-adenosyl-L-methionine + 3-hexaprenyl-4,5-dihydroxybenzoate = S-adenosyl-L-homocysteine + 3-hexaprenyl-4-hydroxy-5-methoxybenzoate. (Gene Ontology, GO_0004395))
